PVW
Caenorhabditis elegans, WormBase anatomy annotations

Neuron class of two interneuron in posterior ventral cord.

Identifier: WBbt:0008438
Parent terms: is a interneuron
Child terms with annotated genes: PVWR (41); PVWL (231)

Genes expressed here: enriched, WBPaper00061651 (209):
acp-6, acr-6, akap-1, apl-1, aqp-2, arr-1, arrd-13, arrd-18, atat-2, ben-1, C01G5.25, C02D5.4, C05D9.7, C09G1.4, C15H9.9, C24A3.2, C30E1.9, C34D1.4, C34F6.10, C44B11.6, C45G9.14, C49G7.10, C53C7.5, cal-4, cal-8,
cap-2, ccdc-149, cdka-1, cec-1, cey-1, chdp-1, ckk-1, clip-1, clp-4, cmd-1, cnb-1, D2023.3, daf-14, dap-1, DH11.5, dlk-1, dmsr-1, dop-1, dpsm-1, drap-1, dyci-1, egl-21, egl-23, egl-47, ell-1,
exc-9, F07A5.4, F08F1.4, F08G2.4, F13E6.1, F14B6.2, F20G2.6, F22F4.4, F22H10.3, F26F12.8, F36G3.2, F37C4.5, F39H12.3, F42C5.9, F43C9.2, F49C12.12, F49E2.5, F53F8.6, F58B4.2, F58H1.7, fip-5, flp-10, flp-11, flp-16, flp-21,
flp-22, flp-7, fmi-1, ftt-2, gdi-1, glb-20, glb-27, goa-1, gpa-7, gpb-1, gpc-1, gpc-2, gst-16, his-35, his-71, his-72, hlh-30, hmg-1.1, hmg-11, hmr-1, ins-1, jip-1, K02F2.5, K04C2.3, K07C10.3,
K07C11.7, klc-2, kvs-3, ldh-1, lec-2, lep-5, lis-1, M176.5, mcp-1, mdt-26, mec-12, mig-10, miz-1, mob-3, msa-1, nlp-10, nlp-101, nlp-13, nlp-43, nlp-52, nlp-53, nlp-6, nlp-80, npr-21, npr-6,
nra-1, nrfl-1, nrsn-1, nssp-18, nssp-23, nssp-41, nssp-65, nssp-70, oaz-1, oig-1, pct-1, pde-3, pghm-1, pmpl-1, pph-1, rab-1, rab-37, ret-1, rga-6, rgef-1, rgs-1, ric-4, rrn-1.1, rskn-1, sax-7,
sbt-1, scd-1, scd-2, scrm-2, seb-3, sec-61.G, shk-1, skr-1, snap-1, spc-1, srlf-31, sru-39, sup-1, T01G1.2, T02E9.5, T04A6.1, T19D12.6, T19H5.4, T23B3.2, T27A10.2, T28B11.1, tax-6, tba-1, tbb-2, tbx-2,
tent-5, tmem-184, tos-1, tpan-1, twk-3, ubh-1, unc-104, unc-108, unc-44, unc-69, unc-76, unc-86, vab-7, vha-1, vps-36, vps-60, W02C12.2, W05E10.5, xbp-1, Y102A11A.9, Y43F8B.2, Y44A6C.1, Y48C3A.5, Y54E2A.10, Y55B1BR.6,
Y59C2A.1, Y72A10A.1, Y97E10C.1, ZK380.6, ZK54.3, ZK742.6, ZK813.4, znf-474, zyx-1

Further genes annotated to more specific terms (204):
lgc-40 hpo-30 eva-1 lgc-53 T24D5.2 ceh-48 lgc-30 Y6E2A.5 srab-12 srab-8 nssp-13 nhr-91 flp-27 nmur-1 ceh-38 cdkl-1 T11F9.19 C15C7.4 ntr-1 tag-89 srt-48 nssp-12 glc-2 ceh-88 Y57A10C.9
kal-1 nssp-78 ceh-39 hizr-1 nssp-54 ceh-89 C48B4.3 dop-2 lgc-57 gcy-35 nssp-55 sra-21 glb-17 npr-27 nlp-50 F36D4.4 ceh-82 trk-1 nlp-1 ncx-4 zig-4 nssp-88 flp-34 Y42A5A.1 srz-24
K06H7.1 nssp-25 K07G5.4 C12D5.4 clec-92 cdh-12 flp-12 Y97E10AL.1 nlp-21 C37C3.11 srd-32 gcy-33 F55G7.1 zag-1 acr-23 K03A1.4 nssp-45 nlp-91 nssp-30 php-3 frpr-3 ceh-44 Y40H4A.2 ceh-100 ZK1307.7
nhr-148 srh-165 flp-5 Y62H9A.14 tag-52 arcp-1 anr-4 srh-35 ceh-30 srd-51 Y24F12A.3 mab-21 C11E4.8 pqn-10 glb-23 glc-3 lron-6 ins-25 dmsr-8 frpr-9 C48E7.6 acy-2 Y42A5A.3 lin-41 crb-1
F57C9.6 tor-2 R11F4.2 T10G3.8 zip-5 R02E12.12 gtnt-18 tyra-2 inx-7 F21C10.6 dhc-3 mnm-2 ceh-63 linc-167 tol-1 nlp-60 ceh-21 unc-9 mec-9 nhr-6 R12C12.9 H23L24.1 gab-1 snt-7 C43C3.4
nlp-55 pdf-2 C17H12.33 F19C7.8 D1014.2 lgc-38 dgk-5 F47D12.3 acr-5 npr-39 lgc-56 nssp-2 twk-17 F55C10.5 ceh-58 M03F8.6 Y41E3.18 T19C3.3 tiam-1 cmk-1 npr-4 ceh-14 unc-68 Y113G7B.11 nob-1
dkf-2 B0207.7 T20B3.14 B0507.3 npr-17 F14D7.4 ceh-41 snb-2 C44H4.8 exc-7 ilcr-1 R12B2.8 nssp-76 tbc-8 lgc-37 npr-26 flp-2 catp-7 F18G5.1 plx-2 mec-7 ntr-2 npr-18 srh-34 Y45G5AM.6
ahr-1 nssp-24 Y52B11A.4 T26H10.6 srg-48 ztf-11 C08D8.7 pdfr-1 M6.4 npr-2 B0207.2 T10G3.1 nhr-147 tkr-1 Y9C9A.16 hot-9 nlp-79 F58H7.5 C03A3.9 nssp-80 nssp-6 ace-3 T11F9.21 Y52B11A.12 ceh-74
T10B10.9 smrn-1 flp-4 ser-2
